lens fiber cell apoptotic process
Gallus gallus, Gene Ontology annotations

Any apoptotic process in a lens fiber cell. Lens fiber cells are elongated, tightly packed cells that make up the bulk of the mature lens in a camera-type eye.

Identifier: GO:1990086
Parent terms: is a epithelial cell apoptotic process
Aspect: biological process
Evidence codes: IEA electronic annotation; ISS sequence or structural similarity

Genes annotated directly (1):
- SIX3 (SIX homeobox 3): involved in, IEA; ISS
